# Synthesis of PIPs at the plasma membrane

Organism: Rattus norvegicus
Source: Reactome, Enrichment Map gene sets
Note: members projected from human orthologs

Genes (50):
Plekha4, Plekha5, Pip5k1a, Inpp5d, Synj2, Bmx, Mtmr14, Inppl1, Inpp4a, Pik3r3, Pik3r5, Rab5a, Plekha8, Mtmr6, Plekha2, Rufy1, Pten, Pip4k2b, Pik3cg, Pip5k1b, Ptpn13, Pik3r1, Inpp5k, Mtmr1, Pip4k2c,
Inpp4b, Pik3cd, Synj1, Pik3c2a, Pik3cb, Pip4k2a, Inpp5j, Plekha3, Plekha1, Ocrl, Rab14, Pik3c2g, Pik3r6, Pik3r2, Pip5k1c, Arf1, Pi4k2a, Pik3c2b, Plekha6, Pi4k2b, Rab4a, Mtm1, Pik3ca, Mtmr3, Mtmr9

Identifier: 10185059
